Organism: Homo sapiens
Source: ChEA3 tissue library, pancreas
Content: genes co-expressed with the factor in samples of this tissue

Co-expressed genes (300):
ZNF500 KCNK6 BRF1 BRAT1 ZNF707 DHX34 SLC12A9 CAPN10 APBA3 CCDC142 ANKMY1 FBXL18 DIS3L2 SH2D3A CACTIN RDH13 E4F1 POLR2J2 TRIM11 CIAO3 WDR90 PROSER3 ALDH16A1 LIME1 ANKS3
RGS12 MIGA2 UBALD1 HGS ANAPC2 PNKP SIRT7 SSH3 AP5Z1 RABEP2 MROH1 SPDYE3 FZR1 DNASE1 EGLN2 NUTM2G STK25 HSF1 SLC26A6 RAB40C JRK MRI1 SLC27A1 EHMT1 LRFN4
SYMPK RHOT2 PRR5 TSLIG3C TRIM56 CCDC9 ZGPAT TMEM44 ABHD17A CAPN15 KMT2B DDX51 C1orf159 SMG9 ELMO3 TRABD RP11-252A24.2 FBXO46 GRK2 MED25 PACS2 ARFGAP1 ZNF785 POLM FAAP100
ATG2A DTX2P1 ADCK5 RP5-979D14.1 MTG2 TONSL GLI4 OGFR TMEM120B SLC38A7 KLK4 PTK6 DNM2 PLEKHH3 SAMD10 ZNF205 ZNF646 POLRMT DGAT1 FASTK IRF3 GATD1 KCNN4 RTEL1-TNFRSF6B LRRC14
KMT5C ZBTB7A PML RHBDF2 DGKQ XRCC3 CDK18 ZNF213 BICRA HDAC10 DUS1L AGAP4 ARRDC1 ZNF517 OSBPL5 ZNF276 PLD2 JMJD7-PLA2G4B FBXL8 ZFTRAF1 SCART1 PPP1R37 MED15 SPDYE10 LCAT
OPA3 WASH6P RNPEPL1 UCKL1 GGA1 MAP3K11 D2HGDH ARHGAP27 CROCCP2 SIX5 INTS11 TRPM4 TNRC18 RNF31 DCAF15 PFKL CLN3 SLC2A4RG KCP TELO2 FCSK HINFP PSD4 MNT RP4-583P15.15
PRKD2 AARS2 FBXL6 GSDMD RRN3P3 ARFRP1 UNKL BTBD2 CTDSP1 MIER2 SPOUT1 NRBP2 PRR12 PLEKHM1P1 AC145212.2 SCRIB COQ8B MICALL2 EEF2K LZTS2 RECQL5 HSH2D PIDD1 CCDC57 DMWD
SBF1 CBLC TECPR1 TMEM259 GTF2IRD1 ENGASE REXO1 PKP3 PPP1R12C CICP14 TRMT2A CROCCP3 AC093838.4 PPP1R16A TRMT61A TSC2 CNKSR1 TBC1D10B EPN1 POU5F1P4 SURF6 SLC8B1 SHARPIN TEPSIN SLC23A3
NADSYN1 SIM2 ELMOD3 PRMT7 SLC26A1 EHMT2 LMF2 MAVS WDR97 XAB2 PIGQ ANKRD13D EME2 OBSCN ABCC10 NEK8 ZNF335 STK11 SRC EML3 ASL DGLUCY FCHSD1 ZNF444 TBC1D17
MST1R SYTL1 ABTB1 MAU2 PNPLA2 DENND6B PLPP2 CPSF1 PRICKLE3 DNAH1 CLK3 CLASRP ZNF587 AC141586.5 RFX1 PICK1 PCSK7 TLCD2 ARHGEF1 DGKZ CENPT AXIN1 CC2D1A ZMIZ2 PHYKPL
RHBDF1 NUP62 TRPV1 STAG3L3 SLC67A1 LPIN3 ANKRD9 FUT6 ZNF169 MAP2K7 NAPRT DOCK6 KIFC2 ATAD3B GSDMB ABCB9 NUMA1 SACK1E ARHGEF16 CYBC1 RASSF7 CEP131 NDOR1 RNF207 XYLT2
EVI5L TSEN54 MLKL SHROOM1 RILPL1 SH2B1 SCAND2P IQANK1 CACNB3 WASH2P FHOD1 SH3BP2 NAGPA ATG4B SZT2 TSNARE1 PPP1R13L AGAP5 MAPK8IP3 DPP9 POLR2J3 TOP3B WDR24 LRRC45 SPSB3

Transcription factor: ZNF526 (zinc finger protein 526)
